Organism: Danio rerio
Source: Gene Ontology annotations
Aspect: biological process
Evidence codes: IMP mutant phenotype

Genes annotated directly (1):
- med24 (mediator complex subunit 24): acts upstream of or within, IMP PMID:26685876

GO term: interstitial cell of Cajal differentiation
The process in which a relatively unspecialized cell acquires specialized features of an interstitial cell of Cajal. An interstitial cell of Cajal is an intestinal neuroepithelial cell that serves as a pacemaker to trigger gut contraction.
Identifier: GO:0061453
Parent terms: is a neuroepithelial cell differentiation; is a intestinal epithelial cell differentiation
